Disease: childhood-onset asthma
Species: Rattus norvegicus
Database: Rat Genome Database disease ontology annotations
Description: A chronic asthma that is characterized by first presentation in early childhood.
Identifier: DOID:0080815
Synonyms: childhood asthma
Parent terms: is a chronic asthma
Evidence codes: ISO sequence orthology

Genes annotated directly (27):
- Glcci1 (glucocorticoid induced 1): treatment, ISO PMID:33208131
- Hlx (H2.0-like homeobox): disease progression, ISO PMID:26691723 | susceptibility, ISO PMID:19038437; ISO PMID:19362357
- Zpbp2 (zona pellucida binding protein 2): ISO PMID:23622005
- Gc (vitamin D binding protein): ISO PMID:27026514
- Timd4 (T-cell immunoglobulin and mucin domain containing 4): ISO PMID:22357470
- Tbx21 (T-box transcription factor 21): severity, ISO PMID:25056814 | susceptibility, ISO PMID:19362357 | treatment, ISO PMID:15604153
- Spink5 (serine peptidase inhibitor, Kazal type 5): ISO PMID:24831437; ISO PMID:25233048
- Il17a (interleukin 17A): ISO PMID:24393079
- Stip1 (stress-induced phosphoprotein 1): susceptibility, ISO PMID:33208131
- Npsr1 (neuropeptide S receptor 1): ISO PMID:23565190
- Rcbtb1 (RCC1 and BTB domain containing protein 1): ISO PMID:20717939
- Ctnna3 (catenin alpha 3): exacerbates, ISO PMID:26073756
- Ormdl3 (ORMDL sphingolipid biosynthesis regulator 3): ISO PMID:20032010; ISO PMID:34919286 | susceptibility, ISO PMID:19133921; ISO PMID:25256354
- Cyp27b1 (cytochrome P450, family 27, subfamily b, polypeptide 1): ISO PMID:28590769
- Rora (RAR-related orphan receptor A): ISO PMID:30539779 | susceptibility, ISO PMID:23565190; ISO PMID:29282706
- Phf11 (PHD finger protein 11): susceptibility, ISO PMID:17702965
- Adrb2 (adrenoceptor beta 2): ISO PMID:25233048
- Ikzf3 (IKAROS family zinc finger 3): ISO PMID:34919286
- Edn1 (endothelin 1): ISO PMID:23448392
- Il17f (interleukin 17F): ISO PMID:24393079
- Trpa1 (transient receptor potential cation channel, subfamily A, member 1): ISO PMID:27779810
- Flg (filaggrin): susceptibility, ISO PMID:21219289
- Ppia (peptidylprolyl isomerase A): ISO PMID:23448392
- Vdr (vitamin D receptor): ISO PMID:27026514
- Dennd1b (DENN domain containing 1B): ISO PMID:20032318; ISO PMID:28668455
- Nfkbia (NFKB inhibitor alpha): exacerbates, ISO PMID:23487427
- Sema3d (semaphorin 3D): exacerbates, ISO PMID:26073756

Shown not to apply (2):
- Flg : no association, ISO PMID:18073125
- Zpbp2 : no association, ISO PMID:23622005
